microRNA set: CLSTN1
Species: Homo sapiens
Database: miEAA, NPInter mature

microRNAs (19):
- hsa-miR-455-3p
- hsa-miR-589-3p
- hsa-miR-3125
- hsa-miR-1286
- hsa-miR-30e-3p
- hsa-miR-147b-3p
- hsa-miR-214-3p
- hsa-miR-410-3p
- hsa-miR-4321
- hsa-miR-146a-3p
- hsa-miR-466
- hsa-miR-215-5p
- hsa-miR-761
- hsa-miR-4256
- hsa-miR-493-3p
- hsa-miR-1205
- hsa-miR-146b-3p
- hsa-miR-634
- hsa-miR-192-3p
